Gene list: TPI1
Species: Homo sapiens
Database: Harmonizome dataset Pathway Commons Protein-Protein Interactions
Description: triosephosphate isomerase 1. This gene encodes an enzyme, consisting of two identical proteins, which catalyzes the isomerization of glyceraldehydes 3-phosphate (G3P) and dihydroxy-acetone phosphate (DHAP) in glycolysis and gluconeogenesis. Mutations in this gene are associated with triosephosphate isomerase deficiency. Pseudogenes have been identified on chromosomes 1, 4, 6 and 7. Alternative splicing results in multiple transcript variants. [provided by RefSeq, Apr 2009] (NCBI Entrez Gene Database, 7167)
Link: http://www.ncbi.nlm.nih.gov/gene/7167
Set type: interacting protein
Association: protein-protein associations from low-throughput or high-throughput protein-protein interaction data
Measurement: association by data aggregation

Genes (855):
PPP1CB, RPL10L, FTSJ3, PTBP1, FUBP1, SQSTM1, DDX21, SH3BGRL2, GEMIN2, CAP1, YWHAZ, YBX1, SUMO2, CCT3, RPL11, EXOC4, DUT, PDIA6, ASPH, GOT1, ENO2, RRBP1, RPL15, H4C6, RAB3C,
CKM, MIF, COPA, LGALS3BP, ATP1A1, ACADVL, SLC5A3, RPL36, RPS19, CTSA, QDPR, PRPF19, HNRNPA0, RPS26, GLUD2, UNC80, FYCO1, UBA52, GABARAP, MAP1B, LDHB, DNAJA1, HSPE1, UCHL1, MYDGF,
XRN2, RAB14, ALDOC, EIF4G3, KHSRP, CAD, RUVBL1, IPO5, ARPC4, IQGAP3, HNRNPL, RNH1, NEDD4, PSMB2, RBM28, GFAP, NUDT16L1, TUFM, SLC25A5, DDX3X, RPL3, SYN2, SUZ12, HSPA6, ATP6V1G2,
S100A2, ANKAR, PDIA4, HIRIP3, MGME1, KRT10, RPLP2, MDH2, RAB10, PRDX2, ATG3, HK1, EEF1G, DYNLL1, HNRNPA2B1, TMED10, RPL27A, RPS11, RPS24, RPA1, SLC25A6, RPL14, APP, CLTCL1, DHX15,
THOC6, POLR1A, NIPSNAP2, PSMA1, SPATA24, BCAS2, CALB1, RPL23, HNRNPM, VIM, MSH3, BOLA2, PSMA2, CNTNAP2, FLCN, RPS3A, TUBA1C, IPO7, SLC2A1, CDK2, ZNF510, EIF5AL1, NPEPPS, KRT71, PRKAG1,
PHB1, SGPL1, MTREX, RAP2C, MCM3, PCBP2, VPS45, LOX, SLC3A2, RPS6, PARP1, KRT16, SRRM2, CDIPT, EEF1A1P5, TEX10, LSM2, SLK, SMYD3, RAB3GAP2, GAR1, JUP, OXSR1, MOB1A, XRCC5,
RPL10, CSE1L, ACAD9, TPM4, AHNAK, DNAAF4, BPNT1, ERO1A, FAR1, U2AF1, SNRPD2, YWHAE, CALM1, ADAR, RPL21, TKT, SFPQ, ACTC1, MYH9, RPS23, NEK9, LDHAL6A, ANGPT2, SSU72, MYBBP1A,
RAB1A, PDIA3, DKC1, DLD, HNRNPDL, ACLY, H1-2, PPP2R2B, RPL12, RBM39, RPS25, GDI1, CAND1, HSPD1, PCP4L1, GNB2, RAB2B, G3BP1, HSP90AA2P, PSME3, PHGDH, DCPH1, DDX39B, TARDBP, GNAI1,
HACD3, LPCAT2, EIF6, IARS1, TUBB3, PPIB, EFTUD2, ILF3, PSMC1, RPS17, FIS1, KRT14, PRDX4, DNM1, IQCB1, RNMT, HNRNPA3, G6PD, EXOC1, AARS1, H1-5, DSP, SNRNP200, RPS10, CDK5,
H1-10, EMD, HSD17B10, CCT5, PABPC1, WDR1, UBD, PLOD1, SVOPL, LARP1, HSPH1, ZC3HAV1L, FERMT2, FBXO2, NPM1, CALU, HSPA5, ACTN4, MTHFD1, LGMN, EGFR, ESYT1, MYO1C, SRSF7, RPS4X,
PUS1, RPL19, DCD, UBE2V1, KRT24, SRP14, YTHDC2, RPS14, GSTP1, CCT4, HNRNPC, ATP1A2, H2BC13, SEC24C, GDI2, RFC5, PCBP3, EWSR1, OAT, CTSD, HNRNPU, EEF1B2, PIK3R2, RRP1, TBC1D15,
RPLP1, SNRPF, WBP2, PSMB7, RBBP4, PGK1, TIA1, PHB2, ATG7, H2AZ2, PAICS, OPA1, LTN1, U2AF2, SEC22B, SRSF5, ETFA, CRISPLD2, RNF2, TIMM9, TEFM, IGF2BP3, ANP32A, LDHA, EXOSC10,
RAN, DNM1L, NIF3L1, ACACA, ATP5F1A, TAGLN2, HSP90B1, BSG, CTTN, VDAC3, PSMD2, PGAM4, EEF2, CLIC1, RPS29, YBX3, RPS7, TWF2, TUBA1A, ARHGAP1, ANXA1, FBL, MYH10, PIK3CA, RPL18,
HSP90AB1, HSPA4, NME1, RPL30, ACAA1, CALCOCO2, PRKDC, TUBA3C, SFN, HP1BP3, PPIF, KCNH2, CKB, IDH2, SNRPD1, MYL6, ITGB4, ATF2, TOP1, ALDH3A2, ABCF1, FLNB, H1-0, GNB1, PIK3CB,
NCOA7, H1-1, ANXA5, CKMT1A, PSMA5, ATP5F1B, SNRPE, TPM3, MAPRE1, SSB, HSP90AA1, C18orf32, EZR, RPS5, GPC6, PPA1, P4HB, OXCT1, EEF1A2, TFG, RPL17, DDX5, PRXL2A, KBTBD6, DDX17,
PCBD1, CYC1, NACA, GRWD1, MED14, PRDX6, PSMB6, PGAM1, C8orf33, BIN1, HSPA7, YWHAB, CDC5L, C1QBP, EIF5A, CPLX1, KRT1, FGFBP1, FASN, HNRNPAB, HNRNPK, ENO1, XPO5, HRNR, UBE3B,
SDHB, TSR1, ZC3H4, RPL26L1, FLNA, KRT6C, RAB35, RUVBL2, YAE1, GUK1, STMN1, TRIM21, RAB7A, HBA2, RTN4, PCK2, TUBB2A, RPL7L1, MDM2, PPP2CA, NXF1, TUBA4B, TIMM44, ARG1, NUMA1,
HPRT1, GRB10, SRSF3, RBM14, IGF2BP2, ERP29, CS, CBR3, SSR4, CIRBP, YTHDF2, HEBP2, HNRNPF, PRKCZ, PRKAR2A, DHX30, TMX1, ERC2, EIF5A2, PGM2, TCP1, HNRNPH3, SNRPB, RPL23A, VCL,
RANBP6, HNRNPR, TSR2, GPC4, RPLP0, SEC24B, EXOSC1, FKBP1A, PTPN11, COPG1, HLA-B, ACTBL2, ATG4B, OGDH, MRPL16, TUBB, COLGALT1, S100A11, RPS18, CCL11, PIK3R1, KPNB1, SYNCRIP, HDHD5, UBC,
NUDT3, SQOR, H1-6, DDX24, KYNU, LIPT1, SEC23A, RPL28, PTPN1, ELAVL1, STBD1, SUB1, RBMXL2, KRT77, PSMB1, UQCRC1, MSH2, EXOSC9, BCAP31, AP3D1, ACO2, GLS, PDHB, PAFAH1B1, EXOSC4,
CTPS1, TAF15, TIMM50, VAPB, DPYSL2, TFAM, ARF4, IMMT, PKLR, POFUT2, HAT1, VCP, RPL6, TFRC, ATP2A2, RPL32, NME2P1, KRT8, RPL13, IDH1, DDX1, KRT18, FNIP1, DDB1, GNB4,
UBE2K, KRT9, S100A10, VDAC2, HYOU1, PRPF8, TACSTD2, PSMC6, RBM4, CUL1, H2AC4, LIG4, FH, MDH1, GPI, CBS, NISCH, KYAT3, RPL35, CANX, EZH2, SYNE1, HNRNPD, RPL31, GLA,
UCHL5, PIK3R3, KRT5, ALB, CAB39, WDR77, NME2, SF3B1, SERPINH1, LYAR, RPS2, PSMA6, FLNC, CYCS, CHD4, RPL24, DHX57, THBS1, ANP32B, RPL38, HSPA1L, PPIA, PSMA7, CNN3, MARK2,
RPL27, IGF2BP1, PSMA3, IRS4, GSN, CCT7, RPL22, SIN3A, EIF4A1, MPST, NIPSNAP1, RPF2, PCNA, SF3B3, BCKDHA, ITGA11, PSMB5, MARCKS, GARS1, PRPF6, APEX1, BAG4, PPP3R1, RPSA, ZNFX1,
FSCN1, COXFA4, STIP1, KEAP1, KRT19, DLST, NUDT1, RPL7A, KRT13, MATR3, LLGL2, USP19, EEF1A1, SKP1, CALR, DRC4, TXN, FLG2, TUBB6, ACTN1, SNRPC, DYNC1H1, SARS1, YWHAQ, SERBP1,
CLTC, IGHG1, PFKL, POT1, DNAJC10, DAGLB, PLP2, CDC73, CPSF6, HSPA1B, HUWE1, PEBP1, STXBP1, GANAB, ECH1, PRH2, RPLP0P6, HNRNPH2, GTF3C4, DHX29, CCT2, RHOC, PRKCI, WDFY3, KRT7,
VDAC1, ITGA2, NSMAF, OTUB1, MOB1B, PSMD6, DSG1, RPS20, DDX27, HNRNPA1, RAB11A, ANXA2, PCBP1, PRDX1, UQCRC2, TUBB4B, ILF2, XRCC6, TXNDC5, NUCLEOLIN, TRIM25, SRP9, DDOST, SEC24A, PFDN2,
GABARAPL2, DAZAP1, VAMP2, RCN2, GTF2I, SLC25A12, RPS8, RPS9, SNRPD3, PPP2R2D, BASP1, ALDOA, TERF1, MAPK6, MYH14, HADHA, RTCB, PFKP, AMPD1, SNRPA, MOV10, HSPA8, RPS15A, PRKAA1, RPS16,
SMARCB1, NUDT21, TUBB8, DGAT2L7P, AIFM1, TPM1, PLRG1, TRIM28, BZW1, CFL1, U2SURP, RACK1, SPTAN1, RRS1, BRIX1, PPP1CA, ARF1, RBMX, IQGAP1, INPP4B, KRT75, EEF1D, ECPAS, RPS3, RSL1D1,
RCBTB1, SNRNP70, CTNND1, TRAP1, CNDP2, RPL37A, ACTB, SLC25A13, SSBP1, PTMA, KRT2, HSPA9, UBE2L3, TUBB1, MSR1, CD44, MSH6, RAB2A, NUP210, SLC25A3, HSDL2, SDHA, TRA2A, APMAP, SETDB1,
PYGB, PGAM2, AHSG, RPL5, GRSF1, RO60, FUS, MPP2, HSD17B4, MAG, PSMC4, ATP5PO, GEMIN4, H2BC21, PFN1, PEA15, TNRC6B, PSMA4, RPS13, RPL18A, TIAL1, SEC16A, UGDH, GNB3, SMN2,
AHCY, SRSF10, GSTM1, NOP2, CUL3, GMPPA, ANXA3, WDR6, SRSF1, LLGL1, NUP88, SEC23B, CSTB, MCM5, ASNS, SP1, DDAH1, NUP188, SFXN1, PPP2R1A, FKBP8, TNPO2, TUBA4A, RPL36A, RPL10A,
DES, DDX28, NAP1L1, PPP1CC, TUBA1B, HNRNPH1, RPN1, GRPEL1, DTD1, RPL8, NIP7, PUF60, GAPDH, SHMT2, FAU, ABAT, PWP1, HSPB1, RPS28, HADHB, HDAC5, NHERF1, PKM, XPOT, CTNNB1,
ENO3, ALYREF, MOGS, ATP2A3, PLCB3, NEFM, SEC23IP, SNRPG, GNL3, VAPA, PDXK, DAP3, ITGB1, EXOSC2, CEP290, CPSF1, RPL4, NSDHL, DHX9, PSMB3, NKRF, PRDX3, TMEM160, PGD, COA6,
ATIC, PABPC4, PCP4, PRDX5, YWHAG
